Curated Gene Ontology annotations of one organism
Evidence codes: EXP inferred from experiment

sabinene synthase activity (molecular function, GO:0080015)
- TPS1 (Monoterepene synthase TPS1, chloropastic): enables, EXP PMID:25956881

cytoplasm (cellular component, GO:0005737)
- TPS2 (Sesquiterpene synthase TPS2): located in, EXP PMID:25956881
- TPS3 (Sesquiterpene synthase TPS3): located in, EXP PMID:25956881

Organism: Cananga odorata
